Connective tissue cancer
Homo sapiens, Enrichr library Jensen DISEASES

Set type: genes associated with a disease
Resource: http://diseases.jensenlab.org/

Genes (9):
- KRAS (KRas proto-oncogene, GTPase)
- NF1 (neurofibromin 1)
- MED12 (mediator complex subunit 12)
- BRAF (B-Raf proto-oncogene, serine/threonine kinase)
- APC (APC regulator of Wnt signaling pathway)
- SMARCB1 (SWI/SNF related BAF chromatin remodeling complex subunit B1)
- HRAS (HRas proto-oncogene, GTPase)
- NRAS (NRAS proto-oncogene, GTPase)
- NF2 (NF2, moesin-ezrin-radixin like (MERLIN) tumor suppressor)
